microRNA set: CCDC34
Species: Homo sapiens
Database: miEAA, miRTarBase mature

microRNAs (1):
hsa-miR-21-5p
